Organism: Homo sapiens
Source: Rat Genome Database disease ontology annotations
Evidence codes: EXP inferred from experiment; IAGP association of genotype and phenotype; IDA direct assay; IEP expression pattern; IMP mutant phenotype; ISO sequence orthology

Genes annotated directly (17):
- AGER (advanced glycosylation end-product specific receptor): IAGP PMID:22114731
- CCL19 (C-C motif chemokine ligand 19): ISO PMID:19783686
- CCR7 (C-C motif chemokine receptor 7): ISO PMID:19783686
- CD209 (CD209 molecule): IMP PMID:21381282
- CFTR (CF transmembrane conductance regulator): severity, ISO PMID:22135344
- CHIT1 (chitinase 1): IDA PMID:32184111
- CLEC1A (C-type lectin domain family 1 member A): EXP from CTD; IAGP from ClinVar PMID:25741868 | susceptibility, IAGP from OMIM
- CLEC7A (C-type lectin domain containing 7A): EXP from CTD; IAGP from OMIM; IAGP from ClinVar PMID:25741868
- CRP (C-reactive protein): treatment, IEP PMID:20879853
- IL15 (interleukin 15): IAGP PMID:16893395
- MBL1P (mannose binding lectin 1, pseudogene): susceptibility, ISO PMID:20064561
- MBL2 (mannose binding lectin 2): susceptibility, ISO PMID:20064561
- PTGDR2 (prostaglandin D2 receptor 2): treatment, ISO PMID:24329550
- S100B (S100 calcium binding protein B): IAGP PMID:22114731
- TLR1 (toll like receptor 1): susceptibility, IAGP PMID:16461792
- TLR2 (toll like receptor 2): ISO PMID:19781388
- TLR6 (toll like receptor 6): susceptibility, IAGP PMID:16461792

Further genes annotated to more specific terms (28):
CCL17, CCL2, CCL20, CCR1, CCR2, CCR6, CHIA, CXCR3, CYBB, CYP2C19, DENND1B, ELANE, FGF2, HLA-DQB1, HLA-DRB1, ICAM1, IGHE, IL17A, IL1A, IL1B, ITIH4, PLAT, PTX3, TLR4, TLR9,
TNF, TNFRSF1A, VEGFA

Disease: aspergillosis
An opportunistic mycosis that involves a spectrum of diseases of humans and animals caused by members of the genus Aspergillus infecting lungs, brain, kidney, heart, bone, eyes, sinuses, skin and gastrointestinal tract. It is a serious illnesses in people with a weakened immune system.
Identifier: DOID:13564
Synonyms: aspergilloses; infection due to Aspergillus
Parent terms: is a allergic disease; is a opportunistic mycosis; is a Fungal Lung Diseases; is a Hyalohyphomycosis
Child terms with annotated genes: invasive aspergillosis (35)
